fatty acid peroxidase activity
Aspergillus nidulans FGSC A4, Gene Ontology annotations

Catalysis of the reaction: 2 H2O2 + H+ + palmitate = CO2 + 3 H2O + pentadecanal.

Identifier: GO:0047888
Synonyms: fatty-acid peroxidase activity
Parent terms: is a peroxidase activity
Aspect: molecular function
Evidence codes: IDA direct assay

Genes annotated directly (1):
- ppoA: enables, IDA PMID:19286665
